Organism: Drosophila melanogaster
Source: FlyEnrichr library GO Molecular Function 2018
Set type: genes annotated to a Gene Ontology molecular function

Genes (31):
- CG4866 (uncharacterized protein)
- RpS5b (Ribosomal protein S5b)
- mRpS7 (mitochondrial ribosomal protein S7)
- mRpL11 (mitochondrial ribosomal protein L11)
- mRpS11 (mitochondrial ribosomal protein S11)
- CG7488 (uncharacterized protein)
- mRpL16 (mitochondrial ribosomal protein L16)
- CG3735 (uncharacterized protein)
- Pop4 (POP4 ribonuclease P/MRP subunit)
- mRpL18 (mitochondrial ribosomal protein L18)
- RpL23 (Ribosomal protein L23)
- RpL12 (Ribosomal protein L12)
- RpS9 (Ribosomal protein S9)
- RpS5a (Ribosomal protein S5a)
- Non3 (Novel nucleolar protein 3)
- CG4679 (uncharacterized protein)
- CG12288 (uncharacterized protein)
- CG11583 (uncharacterized protein)
- CG3594 (uncharacterized protein)
- RpLP0 (Ribosomal protein LP0)
- RpL5 (Ribosomal protein L5)
- ppan (peter pan)
- mTerf3 (mitochondrial transcription termination factor 3)
- RpS14a (Ribosomal protein S14a)
- CG17652 (uncharacterized protein)
- CG6712 (uncharacterized protein)
- CG11920 (uncharacterized protein)
- RpS13 (Ribosomal protein S13)
- CG3527 (uncharacterized protein)
- mRpS6 (mitochondrial ribosomal protein S6)
- RpS14b (Ribosomal protein S14b)

Set: rRNA binding (GO:0019843)
